SPTAN1 (Homo sapiens): relations recorded in curated interaction databases (part 1 of 2)

SPTAN1 interacts with AAGAB (IntAct) [PMID 28877994]; AAK1 (IntAct) [PMID 28877994]; AARS1 (HPRD) [PMID 16263121]; AASDHPPT (IntAct) [PMID 28877994]; ABI1 (HPRD) [PMID 9593709]; ABL1 (BioGRID) [PMID 9593709]; ABLIM1 (IntAct) [PMID 28877994]; ACAA1 (IntAct) [PMID 28877994]; ACAT1 (IntAct) [PMID 28877994]; ACE2 (BioGRID) [PMID 36057605]; ACLY (IntAct) [PMID 28877994]; ACP1 (HPRD) [PMID 11971983]; ACTA1 (BioGRID/HPRD) [PMID 7642559, 11441066]; ACTA2 (BioGRID) [PMID 22939629]; ACTB (IntAct/BioGRID/HPRD) [PMID 9209005, 16049941, 16944923, 26496610, 34079125, 35271311 and 1 more]; ACTC1 (IntAct/BioGRID) [PMID 28877994, 30890647]; ACTG1 (IntAct/BioGRID/HPRD) [PMID 16263121, 28877994, 35271311]; ACTL8 (IntAct) [PMID 28877994]; ACTN1 (IntAct/BioGRID/HPRD) [PMID 16263121, 28877994, 35831314]; ACTN4 (IntAct/HPRD) [PMID 16944923, 28877994]; ACTR1A (IntAct) [PMID 28877994]; ACTR2 (IntAct) [PMID 28877994]; ACTR3 (IntAct) [PMID 28877994]; ADA (IntAct) [PMID 28877994]; ADAM10 (IntAct) [PMID 25036101].
SPTAN1 interacts with ADD1 (IntAct/BioGRID) [PMID 26496610, 28877994]; ADD3 (IntAct) [PMID 28877994]; ADRM1 (IntAct) [PMID 28877994]; AGO2 (IntAct) [PMID 28877994]; AGO3 (IntAct/BioGRID) [PMID 19167051]; AGR2 (BioGRID) [PMID 30575818]; AGRN (BioGRID) [PMID 29872149]; AHCY (IntAct) [PMID 28877994]; AHNAK (IntAct) [PMID 28877994]; AHSA1 (IntAct) [PMID 28877994]; AIMP1 (IntAct) [PMID 28877994]; AIMP2 (IntAct) [PMID 28877994]; AKIP1 (BioGRID) [PMID 17607528]; ALDOA (IntAct/HPRD) [PMID 16263121, 28877994]; ALPG (IntAct) [PMID 28877994]; ALPI (IntAct) [PMID 28877994]; ANK1 (HPRD) [PMID 2970468]; ANK2 (HPRD) [PMID 14593108]; ANK3 (BioGRID) [PMID 34079125]; ANLN (IntAct/BioGRID) [PMID 26496610, 31586073]; ANXA2 (IntAct) [PMID 28877994]; ANXA6 (HPRD) [PMID 16944923]; ANXA7 (IntAct) [PMID 28877994]; AP1B1 (IntAct) [PMID 28877994]; AP1G1 (IntAct) [PMID 28877994].
SPTAN1 interacts with AP1M1 (IntAct) [PMID 28877994]; AP1M2 (IntAct) [PMID 28877994]; AP2A1 (IntAct) [PMID 28877994]; AP2A2 (IntAct) [PMID 28877994]; AP2B1 (IntAct) [PMID 28877994]; AP2M1 (IntAct) [PMID 28877994]; APBB1 (HPRD) [PMID 16049941]; APOB (IntAct/BioGRID) [PMID 30021884]; APOBEC3F (IntAct) [PMID 28877994]; APOE (IntAct) [PMID 28877994]; APP (IntAct/HPRD) [PMID 16049941]; ARFGAP1 (IntAct) [PMID 28877994]; ARPC1A (IntAct) [PMID 28877994]; ARPC1B (IntAct) [PMID 28877994]; ARPC2 (IntAct) [PMID 28877994]; ARRB1 (IntAct/BioGRID) [PMID 17620599]; ARRB2 (IntAct/BioGRID) [PMID 17620599]; ASH2L (IntAct) [PMID 28877994]; ATG3 (IntAct/BioGRID) [PMID 30021884]; ATP1A1 (IntAct) [PMID 28877994]; ATP1B3 (IntAct) [PMID 28877994]; ATP6AP1 (IntAct) [PMID 28877994]; ATP6V0A1 (IntAct) [PMID 28877994]; ATP6V0D1 (IntAct) [PMID 28877994]; ATP6V1A (IntAct) [PMID 28877994].
SPTAN1 interacts with ATP6V1C1 (IntAct) [PMID 28877994]; ATP8B3 (IntAct/BioGRID) [PMID 30021884]; ATXN2L (IntAct) [PMID 28877994]; AURKA (IntAct) [PMID 28877994]; BAG5 (IntAct) [PMID 28877994]; BAP1 (BioGRID) [PMID 35446349]; BASP1 (IntAct) [PMID 28877994]; BCAR1 (IntAct) [PMID 28007913]; BCL2L1 (BioGRID) [PMID 27684187]; BECN1 (IntAct) [PMID 22028648]; BIN1 (IntAct) [PMID 28877994]; BIRC3 (BioGRID) [PMID 30948266]; BMI1 (IntAct) [PMID 34316702]; BMP2K (IntAct) [PMID 28877994]; BOD1L1 (IntAct) [PMID 28877994]; BRCA1 (BioGRID) [PMID 26831064]; BRD4 (IntAct/BioGRID) [PMID 22761572, 31239290]; BST2 (IntAct) [PMID 28877994]; BTF3 (BioGRID) [PMID 33644029]; BUB3 (IntAct) [PMID 28877994]; BZW1 (IntAct) [PMID 28877994]; C10orf88 (IntAct) [PMID 28877994]; C11orf52 (BioGRID) [PMID 34079125]; C1QBP (IntAct) [PMID 28877994]; C1orf198 (IntAct) [PMID 28877994].
SPTAN1 interacts with C1orf35 (IntAct) [PMID 28877994]; CACTIN (IntAct/BioGRID) [PMID 30021884]; CADM1 (IntAct) [PMID 28877994]; CALCOCO1 (IntAct) [PMID 28877994]; CALCOCO2 (IntAct/BioGRID) [PMID 28877994, 30309841]; CALD1 (IntAct/BioGRID) [PMID 28877994, 30021884, 35271311]; CALM1 (BioGRID) [PMID 35271311]; CALM2 (BioGRID) [PMID 35271311]; CALM3 (BioGRID) [PMID 35271311]; CALR (IntAct) [PMID 28877994]; CANX (BioGRID) [PMID 26344197]; CAPN1 (BioGRID/HPRD) [PMID 8993318]; CAPN2 (BioGRID) [PMID 35831314]; CAPRIN1 (IntAct) [PMID 28877994]; CAPZA1 (IntAct) [PMID 28877994]; CAPZA2 (IntAct/BioGRID) [PMID 26496610, 28877994]; CAPZB (BioGRID) [PMID 35271311]; CASK (IntAct) [PMID 28877994]; CASP3 (BioGRID/HPRD) [PMID 9811849, 18723680]; CASP7 (BioGRID) [PMID 18723680]; CAV1 (BioGRID) [PMID 34079125]; CAVIN3 (BioGRID) [PMID 22939629]; CBL (BioGRID) [PMID 19380743]; CCAR2 (IntAct) [PMID 28877994]; CCDC112 (IntAct/BioGRID) [PMID 30021884].
SPTAN1 interacts with CCNF (BioGRID) [PMID 36114006]; CCNY (IntAct) [PMID 28877994]; CCT3 (IntAct) [PMID 28877994]; CCT5 (IntAct) [PMID 28877994]; CCT6A (IntAct) [PMID 28877994]; CCT8 (IntAct) [PMID 28877994]; CD2AP (IntAct) [PMID 28877994]; CD55 (IntAct) [PMID 28877994]; CD81 (IntAct) [PMID 26212323]; CDC42 (BioGRID) [PMID 31871319]; CDC5L (IntAct/BioGRID) [PMID 20467437]; CDCA3 (IntAct) [PMID 28877994]; CDCA5 (BioGRID) [PMID 31010829]; CDH1 (IntAct/BioGRID) [PMID 25468996, 28877994]; CDK2 (IntAct/BioGRID) [PMID 21319273, 26496610]; CDK5RAP2 (IntAct) [PMID 35709258]; CDK9 (BioGRID) [PMID 26209609]; CEBPA (IntAct) [PMID 28877994]; CENPE (IntAct/BioGRID) [PMID 26496610]; CEP57 (BioGRID) [PMID 23443559]; CEP63 (IntAct/BioGRID) [PMID 17043677, 31413325, 35709258]; CEP76 (BioGRID) [PMID 23443559]; CERS2 (BioGRID) [PMID 33961781]; CFL1 (IntAct) [PMID 28877994]; CFTR (IntAct/BioGRID) [PMID 26618866, 29924966, 36012204].
SPTAN1 interacts with CGN (IntAct) [PMID 28877994]; CHD4 (BioGRID) [PMID 35831314]; CHMP4B (IntAct/BioGRID) [PMID 28877994, 31586073]; CHMP4C (BioGRID) [PMID 31586073]; CHORDC1 (IntAct) [PMID 28877994]; CIAO1 (IntAct) [PMID 28877994]; CIAPIN1 (IntAct) [PMID 28877994]; CILK1 (IntAct/BioGRID) [PMID 30021884]; CIT (BioGRID) [PMID 31586073]; CKAP4 (IntAct) [PMID 28877994]; CKB (IntAct) [PMID 28877994]; CLDND1 (IntAct) [PMID 28877994]; CLEC4D (BioGRID) [PMID 34709727]; CLEC4E (BioGRID) [PMID 34709727]; CLINT1 (IntAct) [PMID 28877994]; CLNS1A (IntAct) [PMID 28877994]; CLPTM1L (BioGRID) [PMID 22939629]; CLTA (IntAct) [PMID 28877994]; CLTB (IntAct/BioGRID) [PMID 28877994, 35831314]; CLTC (IntAct/BioGRID) [PMID 28877994, 35831314]; CLU (IntAct) [PMID 28877994]; CMAS (IntAct) [PMID 28877994]; CNN2 (IntAct) [PMID 28877994]; CNN3 (IntAct/BioGRID) [PMID 28877994, 35831314]; CNP (IntAct) [PMID 28877994].
SPTAN1 interacts with CNTN4 (IntAct) [PMID 28877994]; COBL (IntAct) [PMID 28877994]; COBLL1 (IntAct) [PMID 28877994]; COPE (BioGRID) [PMID 27684187]; COPG1 (IntAct) [PMID 28877994]; COPS3 (IntAct) [PMID 28877994]; COPS4 (IntAct) [PMID 28877994]; COPS5 (IntAct/BioGRID) [PMID 21145461]; CORO1B (IntAct) [PMID 28877994]; CORO1C (IntAct) [PMID 28877994]; CPNE1 (IntAct) [PMID 28877994]; CPSF3 (IntAct) [PMID 28877994]; CRACD (IntAct) [PMID 28877994]; CREBBP (BioGRID) [PMID 32238831]; CRKL (IntAct) [PMID 28877994]; CRY1 (IntAct) [PMID 23133559]; CRYAB (HPRD) [PMID 16049941]; CRYZ (BioGRID) [PMID 22863883]; CSNK1A1 (IntAct) [PMID 28877994]; CSNK1D (IntAct) [PMID 28877994]; CSNK1G3 (IntAct) [PMID 28877994]; CSNK2A1 (IntAct) [PMID 28877994]; CTBP1 (IntAct) [PMID 31041561]; CTNNA1 (IntAct/HPRD) [PMID 11069925, 28877994]; CTNNB1 (IntAct/BioGRID) [PMID 28877994, 34079125].
SPTAN1 interacts with CTNND1 (IntAct) [PMID 28877994]; CTPS2 (BioGRID) [PMID 35831314]; CTSB (BioGRID) [PMID 34709727]; CTSL (BioGRID) [PMID 34709727]; CTSS (BioGRID) [PMID 34709727]; CTTN (IntAct/BioGRID) [PMID 28877994, 35271311]; CUL1 (IntAct/BioGRID) [PMID 21145461]; CUL3 (IntAct/BioGRID) [PMID 21145461]; CXADR (IntAct) [PMID 28877994]; CXXC1 (IntAct) [PMID 28877994]; CYFIP2 (BioGRID) [PMID 35831314]; CYLD (BioGRID) [PMID 27591049]; DAB2 (IntAct) [PMID 28877994]; DAPK1 (IntAct/BioGRID) [PMID 32707033]; DBN1 (IntAct/BioGRID) [PMID 22939629, 26496610, 28877994]; DBR1 (IntAct/BioGRID) [PMID 30021884]; DCAF7 (IntAct) [PMID 28877994]; DCP1A (IntAct) [PMID 28877994]; DCP1B (IntAct) [PMID 28877994]; DCUN1D3 (IntAct) [PMID 28877994]; DDX1 (IntAct) [PMID 28877994]; DDX17 (IntAct) [PMID 28877994]; DDX19A (BioGRID) [PMID 22939629]; DDX20 (IntAct) [PMID 28877994]; DDX21 (IntAct/BioGRID) [PMID 28877994, 30021884].
SPTAN1 interacts with DDX24 (IntAct/BioGRID/HPRD) [PMID 16169070]; DDX39B (BioGRID) [PMID 27684187]; DDX3X (IntAct) [PMID 28877994]; DDX41 (IntAct) [PMID 28877994]; DDX42 (IntAct) [PMID 28877994]; DDX5 (IntAct) [PMID 28877994]; DDX6 (IntAct) [PMID 28877994]; DENND1A (IntAct) [PMID 28877994]; DES (BioGRID/HPRD) [PMID 2939097]; DHCR7 (IntAct) [PMID 28877994]; DHPS (IntAct) [PMID 28877994]; DHX15 (IntAct) [PMID 28877994]; DHX9 (BioGRID) [PMID 26344197]; DICER1 (IntAct) [PMID 28877994]; DIRAS3 (BioGRID) [PMID 34079125]; DISC1 (BIND/IntAct/BioGRID) [PMID 14623284, 17043677, 29961565, 31413325]; DLG1 (IntAct) [PMID 28877994]; DLST (IntAct) [PMID 28877994]; DNAH6 (IntAct/BioGRID) [PMID 30021884]; DNAJA1 (IntAct/BioGRID) [PMID 22939629, 28877994]; DNAJA2 (IntAct) [PMID 28877994]; DNAJA3 (IntAct) [PMID 28877994]; DNAJB1 (IntAct) [PMID 28877994]; DNAJB11 (IntAct) [PMID 28877994]; DNAJB12 (IntAct) [PMID 28877994].
SPTAN1 interacts with DNAJB2 (IntAct) [PMID 28877994]; DNAJC5 (BioGRID) [PMID 33957083]; DNM1 (HPRD) [PMID 16049941]; DNMBP (IntAct) [PMID 28877994]; DPP4 (IntAct/BioGRID) [PMID 28877994, 34709727]; DRG1 (IntAct) [PMID 28877994]; DSG2 (IntAct) [PMID 28877994]; DSP (IntAct) [PMID 28877994]; DUX4 (IntAct/BioGRID) [PMID 26816005]; DYRK1A (BioGRID) [PMID 30979931]; DZIP3 (IntAct/BioGRID) [PMID 30021884]; EBAG9 (BioGRID) [PMID 34079125]; ECH1 (IntAct) [PMID 29426014]; ECPAS (BioGRID) [PMID 22939629, 26344197]; ECT2 (BioGRID) [PMID 31586073]; EDC3 (IntAct) [PMID 28877994]; EDC4 (IntAct) [PMID 28877994]; EEF1A1 (IntAct) [PMID 28877994]; EEF1D (IntAct) [PMID 28877994]; EEF1G (IntAct) [PMID 28877994]; EEF2 (IntAct/HPRD) [PMID 16263121, 28877994]; EFTUD2 (BioGRID) [PMID 28515276]; EGFR (BioGRID) [PMID 26320552]; EHBP1L1 (BioGRID) [PMID 22863883]; EHD1 (IntAct) [PMID 28877994].
SPTAN1 interacts with EIF2S1 (IntAct) [PMID 28877994]; EIF3A (IntAct) [PMID 28877994]; EIF3B (IntAct) [PMID 28877994]; EIF3D (IntAct) [PMID 28877994]; EIF3G (IntAct) [PMID 28877994]; EIF3H (IntAct/HPRD) [PMID 16263121, 28877994]; EIF3I (IntAct) [PMID 28877994]; EIF3J (IntAct) [PMID 28877994]; EIF3M (IntAct/HPRD) [PMID 16263121, 28877994]; EIF4A1 (IntAct) [PMID 28877994]; EIF4A3 (IntAct/BioGRID) [PMID 23084401, 28877994]; EIF4B (IntAct) [PMID 28877994]; EIF4ENIF1 (IntAct) [PMID 28877994]; ELAVL1 (IntAct) [PMID 28877994]; EMD (IntAct/BioGRID) [PMID 17620012, 28877994]; EML4 (IntAct) [PMID 28877994]; EMP2 (IntAct) [PMID 28877994]; EPB41 (BioGRID/HPRD) [PMID 12044158, 12049649]; EPB41L1 (IntAct) [PMID 28877994]; EPB41L2 (IntAct/HPRD) [PMID 11274145, 12044158, 28877994]; EPB41L4A (BioGRID) [PMID 34079125]; EPB41L5 (IntAct) [PMID 28877994]; EPB42 (BioGRID/HPRD) [PMID 12049649]; EPCAM (IntAct) [PMID 28877994]; EPN1 (IntAct) [PMID 28877994].
SPTAN1 interacts with EPN3 (IntAct) [PMID 28877994]; EPRS1 (IntAct) [PMID 28877994]; EPS15 (IntAct) [PMID 28877994]; EPS15L1 (IntAct) [PMID 28877994]; EPS8L2 (IntAct) [PMID 28877994]; EPSTI1 (IntAct) [PMID 28877994]; ERAL1 (IntAct) [PMID 28877994]; ERCC4 (BioGRID/HPRD) [PMID 11401546, 12571280]; ERG (BioGRID) [PMID 21575865]; ERLIN1 (IntAct) [PMID 28877994]; ERLIN2 (IntAct) [PMID 28877994]; ERP44 (IntAct) [PMID 28877994]; ESR1 (IntAct/BioGRID) [PMID 21182205]; ESR2 (BioGRID) [PMID 29509190]; EVL (BIND/IntAct/BioGRID) [PMID 15656790, 16336193]; EWSR1 (BioGRID) [PMID 24999758]; EXOC1 (IntAct/BioGRID) [PMID 17043677, 31413325]; EXOSC7 (IntAct) [PMID 28877994]; EXOSC8 (IntAct) [PMID 28877994]; EZR (IntAct/BioGRID) [PMID 28877994, 34079125]; FAM120A (BioGRID) [PMID 35831314]; FAM221A (IntAct) [PMID 28877994]; FANCA (IntAct/BioGRID/HPRD) [PMID 10551855, 11401546, 12571280]; FANCC (IntAct/BioGRID/HPRD) [PMID 10551855, 11401546, 19102630]; FANCD2 (BioGRID) [PMID 26297932, 31180492].
SPTAN1 interacts with FANCF (IntAct/BioGRID) [PMID 19102630]; FANCG (IntAct/BioGRID) [PMID 11401546, 19102630]; FARP1 (IntAct) [PMID 28877994]; FASN (IntAct/HPRD) [PMID 16263121, 28877994]; FAU (BioGRID) [PMID 22863883]; FBXO22 (IntAct) [PMID 28877994]; FCHO2 (IntAct) [PMID 28877994]; FDFT1 (IntAct) [PMID 28877994]; FGD5 (BioGRID) [PMID 33762435]; FH (IntAct) [PMID 28877994]; FKBP5 (IntAct/BioGRID) [PMID 30021884]; FLACC1 (IntAct/BioGRID) [PMID 30021884]; FLII (IntAct) [PMID 28877994]; FLNA (IntAct/BioGRID/HPRD) [PMID 16263121, 16944923, 26496610, 28877994]; FLOT1 (IntAct/BioGRID) [PMID 28877994, 34079125]; FLOT2 (IntAct) [PMID 28877994]; FMNL2 (IntAct) [PMID 28877994]; FMR1 (IntAct) [PMID 28877994, 31413325]; FN3K (IntAct) [PMID 28877994]; FNDC3A (BioGRID) [PMID 32963011]; FOLR1 (IntAct) [PMID 28877994]; FURIN (BioGRID) [PMID 34709727]; FUS (IntAct) [PMID 28877994]; FXR1 (IntAct) [PMID 28877994]; G3BP1 (IntAct) [PMID 28877994].
SPTAN1 interacts with G3BP2 (IntAct) [PMID 28877994]; GABARAP (IntAct) [PMID 20562859]; GABARAPL1 (IntAct) [PMID 20562859]; GABARAPL2 (IntAct) [PMID 20562859]; GAK (IntAct/BioGRID) [PMID 26496610, 28877994]; GAN (BioGRID) [PMID 26460568]; GANAB (IntAct) [PMID 28877994]; GAP43 (HPRD) [PMID 10521589]; GAPDH (IntAct/HPRD) [PMID 16263121, 28877994]; GATA2 (IntAct/BioGRID) [PMID 35140242]; GDI2 (IntAct) [PMID 28877994]; GEMIN2 (IntAct) [PMID 28877994]; GEMIN4 (IntAct) [PMID 28877994]; GEMIN5 (IntAct) [PMID 28877994]; GEMIN8 (IntAct) [PMID 28877994]; GFAP (HPRD) [PMID 16049941]; GGH (IntAct) [PMID 28877994]; GIPC1 (IntAct) [PMID 28877994]; GJA1 (IntAct/BioGRID) [PMID 28877994, 34079125]; GJD3 (BioGRID) [PMID 34079125]; GLDC (IntAct/BioGRID) [PMID 28877994, 34244482]; GLG1 (IntAct) [PMID 28877994]; GLRX3 (IntAct) [PMID 28877994]; GNA11 (IntAct) [PMID 28877994]; GNA13 (IntAct) [PMID 28877994].
SPTAN1 interacts with GNAI2 (IntAct/HPRD) [PMID 16263121, 28877994]; GNAI3 (IntAct) [PMID 28877994]; GNAQ (IntAct) [PMID 28877994]; GNAS (IntAct) [PMID 28877994]; GNB1 (IntAct) [PMID 28877994]; GNB2 (IntAct) [PMID 28877994]; GNPDA1 (IntAct) [PMID 28877994]; GPC1 (IntAct) [PMID 28877994]; GPC3 (IntAct) [PMID 28877994]; GPHN (BioGRID) [PMID 22863883]; GPRC5A (IntAct) [PMID 28877994]; GPRC5C (IntAct) [PMID 28877994]; GRB14 (BIND) [PMID 14623284]; GRB2 (IntAct) [PMID 12577067]; GRIA2 (BioGRID/HPRD) [PMID 10576550]; GRIN1 (BioGRID/HPRD) [PMID 9670010]; GRIN2A (BioGRID) [PMID 9670010]; GRIN2B (BioGRID) [PMID 9670010]; GRIN2D (HPRD) [PMID 10862698]; GRK5 (BioGRID) [PMID 22952844]; GRWD1 (BioGRID) [PMID 29991511]; GSDME (BioGRID) [PMID 36411454]; GSN (IntAct) [PMID 28877994]; GSPT1 (BioGRID) [PMID 22939629]; GTF2I (IntAct) [PMID 28877994].
SPTAN1 interacts with GULP1 (IntAct) [PMID 28877994]; H1-2 (IntAct) [PMID 28877994]; H1-5 (IntAct) [PMID 28877994]; H2AC4 (BioGRID) [PMID 27248496]; H2AC8 (BioGRID) [PMID 27248496]; H2BC3 (BioGRID) [PMID 27248496]; H2BC9 (IntAct/BioGRID) [PMID 30021884]; H3C1 (BioGRID) [PMID 26527279]; H3C10 (BioGRID) [PMID 26527279]; H3C11 (BioGRID) [PMID 26527279]; H3C12 (BioGRID) [PMID 26527279]; H3C2 (BioGRID) [PMID 26527279]; H3C3 (BioGRID) [PMID 26527279]; H3C4 (BioGRID) [PMID 26527279]; H3C6 (BioGRID) [PMID 26527279]; H3C7 (BioGRID) [PMID 26527279]; H3C8 (BioGRID) [PMID 26527279]; H4C1 (BioGRID) [PMID 27248496]; H4C11 (BioGRID) [PMID 27248496]; H4C12 (BioGRID) [PMID 27248496]; H4C13 (BioGRID) [PMID 27248496]; H4C14 (BioGRID) [PMID 27248496]; H4C15 (BioGRID) [PMID 27248496]; H4C16 (BioGRID) [PMID 27248496]; H4C2 (BioGRID) [PMID 27248496].
SPTAN1 interacts with H4C3 (BioGRID) [PMID 27248496]; H4C4 (BioGRID) [PMID 27248496]; H4C5 (BioGRID) [PMID 27248496]; H4C6 (BioGRID) [PMID 27248496]; H4C8 (BioGRID) [PMID 27248496]; H4C9 (BioGRID) [PMID 27248496]; HADHA (IntAct) [PMID 28877994]; HADHB (IntAct) [PMID 28877994]; HASPIN (IntAct/BioGRID) [PMID 32707033]; HCFC1 (IntAct) [PMID 28877994]; HDAC1 (BioGRID) [PMID 35831314]; HDAC6 (BioGRID) [PMID 35676659]; HDLBP (IntAct/BioGRID) [PMID 28877994, 36244648]; HELZ (IntAct) [PMID 28877994]; HES1 (BioGRID) [PMID 18550849]; HIP1 (IntAct) [PMID 28877994]; HLA-A (IntAct) [PMID 28877994]; HNRNPA0 (IntAct) [PMID 28877994]; HNRNPA1 (IntAct) [PMID 28877994]; HNRNPA2B1 (IntAct) [PMID 28877994]; HNRNPA3 (IntAct) [PMID 28877994]; HNRNPAB (IntAct) [PMID 28877994]; HNRNPC (IntAct/BioGRID) [PMID 28877994, 35831314]; HNRNPD (IntAct) [PMID 28877994]; HNRNPDL (IntAct) [PMID 28877994].
SPTAN1 interacts with HNRNPF (IntAct) [PMID 28877994]; HNRNPH3 (IntAct) [PMID 28877994]; HNRNPK (IntAct/BioGRID) [PMID 22939629, 28877994]; HNRNPL (IntAct) [PMID 28877994]; HNRNPM (IntAct) [PMID 28877994]; HNRNPR (BioGRID) [PMID 22939629]; HRAS (BioGRID) [PMID 30442766]; HSD17B4 (IntAct) [PMID 28877994]; HSDL2 (IntAct) [PMID 28877994]; HSP90AA1 (IntAct/BioGRID/HPRD) [PMID 16049941, 16263121, 28877994]; HSP90AB1 (IntAct/BioGRID/HPRD) [PMID 16263121, 28877994]; HSP90B1 (IntAct) [PMID 28877994]; HSPA12A (BioGRID) [PMID 33957083]; HSPA12B (BioGRID) [PMID 33957083]; HSPA1A (IntAct/HPRD) [PMID 16263121, 28877994]; HSPA1B (IntAct/HPRD) [PMID 16263121, 28877994]; HSPA5 (IntAct/BioGRID) [PMID 22939629, 28877994, 36042349]; HSPA8 (IntAct/HPRD) [PMID 16049941, 28877994]; HSPA9 (IntAct) [PMID 28877994]; HSPBP1 (IntAct) [PMID 28877994]; HSPD1 (IntAct) [PMID 28877994]; HSPH1 (IntAct/HPRD) [PMID 16263121, 28877994]; HYCC1 (IntAct) [PMID 28877994]; IARS1 (IntAct) [PMID 28877994]; IARS2 (HPRD) [PMID 16263121].
SPTAN1 interacts with IDH1 (IntAct) [PMID 28877994]; IFI16 (BioGRID) [PMID 31665637]; IFITM3 (BioGRID) [PMID 34709727]; IGF2BP1 (IntAct) [PMID 28877994]; IGF2BP2 (IntAct) [PMID 28877994]; IGF2BP3 (IntAct) [PMID 28877994]; IKBKE (IntAct) [PMID 14743216]; ILF2 (IntAct/BioGRID) [PMID 22939629, 28877994]; INPP5A (IntAct) [PMID 28877994]; IQGAP1 (IntAct/BioGRID) [PMID 26496610, 28877994]; ISG15 (BioGRID) [PMID 33024031]; ITM2B (IntAct) [PMID 28877994]; ITSN1 (IntAct) [PMID 35914814]; JADE1 (IntAct/BioGRID) [PMID 30021884]; JAK1 (IntAct/BioGRID) [PMID 30021884]; JUN (IntAct) [PMID 25609649]; JUP (IntAct/BioGRID) [PMID 27684187, 28877994]; KALRN (BioGRID) [PMID 17607528]; KARS1 (BioGRID) [PMID 17607528]; KCNK3 (IntAct) [PMID 36012204]; KCTD3 (IntAct) [PMID 28877994]; KHDRBS1 (IntAct) [PMID 28877994]; KHSRP (IntAct) [PMID 28877994]; KIF14 (BioGRID) [PMID 31586073]; KIF20A (BioGRID) [PMID 31586073].
SPTAN1 interacts with KIF23 (BioGRID) [PMID 31586073]; KIF2A (BioGRID) [PMID 35831314]; KIF5B (IntAct) [PMID 28877994]; KIN (IntAct) [PMID 28877994]; KLC2 (BioGRID) [PMID 35831314]; KPNA1 (IntAct) [PMID 28877994]; KPNA3 (IntAct) [PMID 28877994]; KPNB1 (IntAct) [PMID 28877994]; KRAS (BioGRID) [PMID 30442766, 34079125]; KRT1 (HPRD) [PMID 16944923]; KRT10 (HPRD) [PMID 16944923]; KRT8 (HPRD) [PMID 16944923]; LACTB (IntAct) [PMID 28877994]; LAD1 (IntAct) [PMID 28877994]; LAMP1 (BioGRID) [PMID 34079125]; LARP1 (IntAct/BioGRID) [PMID 28877994, 35831314]; LASP1 (IntAct/BioGRID) [PMID 25982273, 28877994]; LATS1 (BioGRID) [PMID 35941108]; LCK (BioGRID) [PMID 34079125]; LDHA (IntAct/HPRD) [PMID 16263121, 28877994]; LDHB (IntAct) [PMID 28877994]; LGALS8 (IntAct) [PMID 28877994]; LGALS9 (BioGRID) [PMID 31995728]; LIMA1 (IntAct/BioGRID) [PMID 26496610, 28877994]; LIMCH1 (IntAct) [PMID 28877994].
SPTAN1 interacts with LIN28A (IntAct) [PMID 34816099]; LMNA (IntAct/BioGRID) [PMID 28877994, 35831314]; LMNB1 (IntAct/BioGRID) [PMID 11441066, 28877994, 35831314]; LMO7 (IntAct/BioGRID) [PMID 28877994, 35831314]; LRPAP1 (IntAct) [PMID 28877994]; LRPPRC (IntAct) [PMID 28877994]; LRRC59 (IntAct) [PMID 28877994]; LRRK1 (IntAct) [PMID 24947832]; LRRK2 (IntAct) [PMID 31046837]; LSM11 (IntAct) [PMID 28877994]; LSM14A (IntAct) [PMID 28877994]; LUZP1 (IntAct) [PMID 28877994]; LYN (BioGRID) [PMID 34079125]; LZTS2 (IntAct/BioGRID) [PMID 30021884]; MAGOH (BioGRID) [PMID 23084401]; MALSU1 (IntAct) [PMID 28877994]; MAP1LC3A (IntAct) [PMID 20562859]; MAP1LC3B (IntAct/BioGRID) [PMID 20562859, 31006538]; MAP3K3 (IntAct) [PMID 14743216]; MAP3K5 (HPRD) [PMID 16049941]; MAP4 (IntAct) [PMID 28877994]; MAP7D2 (IntAct) [PMID 28877994]; MAPK1 (IntAct) [PMID 28877994]; MAPK14 (IntAct) [PMID 28877994]; MAPK6 (IntAct/BioGRID) [PMID 21900206].